Organism: Homo sapiens
Source: ChEA3 tissue library, ovary
Content: genes co-expressed with the factor in samples of this tissue

Co-expressed genes (300):
MEX3A, CDC42EP4, JUP, DDR1, IGFBP2, LRRTM1, RBM38, LRIG1, CLDN3, SOX17, PLXNB1, IRF2BPL, ZNF687, APCDD1, ARHGEF17, KLHL14, NR2F6, DOK7, CD81, EPS8L1, VASN, ZNF503, HID1, SPON1, NOTCH3,
TSC2, ST14, SPTBN2, ZMIZ1, H4C14, UNC5B, LRPAP1, FGFRL1, ZNF853, RNF43, SLC45A4, HOMER2, GPRC5B, ASPNAT, CHERP, KIAA1217, LAMA5, WFDC2, ADRA2C, TRRAP, ZBTB46, PAX8, WIZ, HIP1, RASSF10,
GID8, VANGL2, MAML3, CLIP3, COL6A1, ZIC1, RFX1, FZD1, VWA1, TCEA2, ADGRL1, AHDC1, GIPC1, FZD10, NOXA1, BRD4, NYNRIN, COL6A2, NHSL3, IGSF8, EHMT2, LYPD1, SLC35H1, PLCG2, HS6ST1,
ANKRD65, ASS1, ESR1, SLC12A7, ISLR, ELOA3P, LRRN2, EMC10, H2AC18, EFEMP2, LDB1, HACL2, FAM43A, H4C8, ITGB4, GAS1, LHX1, PKN1, FCGBP, AMOT, LSR, SPINT1, HCFC1, BMP7, MTCL2,
ZSWIM4, H2AC21, SSBP2, ZNF362, WNT10A, PTPRU, ADCY5, PTPRS, SEMA4C, LLGL2, PPP1R13B, ATN1, H2BC12L, EPPK1, CASKIN2, LRP3, INTS1, AL513122.2, CELSR1, PML, CRTC1, RPTOR, H3C13, PFKL, MEIS1,
EPN3, PKD1P6, CSKMT, CDC5L, ARF5, WDR74, ZBED1, SLC44A2, ATP13A1, TBL2, CICP14, SRGAP3, CTDSP1, PGAP3, ATP9A, FOXJ1, CELSR2, RNF150, NCOR2, ESPN, PLXND1, EYA2, MGRN1, DVL3, FAM181A,
COA5, DIPK1B, FBN3, TNRC18, CRIP2, H4C5, EPHB4, PRSS8, CACNA2D2, ZSCAN25, WDR24, TENM4, TTC28, ARNT2, CHPF, SYS1, NTN3, GOLGA2P7, PKD1P1, MED26, CAMSAP3, TTYH3, ISYNA1, PBX1, ESCO1,
PCDH7, SLC35E2B, RAB43, FOXP4, REST, ZNF568, NUDT16L2P, SPINT2, ABHD16B, GSN, WNK2, GTF2IRD1, H3C15, H3C14, TRIL, AXIN2, FARP1, KEAP1, GATD3, IDUA, TBC1D16, BICD1, DACH1, RAB11B, SCNN1A,
PALM3, VWF, LAMB2, NDUFB7, TAF4, TSPAN32, NEO1, SAMD10, ACVR1B, KCNJ12, H6PD, LGALS3BP, CTD-2105E13.6, PDGFRB, COL18A1, FAM171A2, ZFP36L2, RAB40C, PEX10, PTK7, CCDC71, PACS2, ACKR3, MGAT3, KCNT1,
RP11-53M11.5, RUSF1, ZNF618, TRAPPC5, ZBTB45P1, CD276, GTPBP6, MIB2, GPR27, EMX2, RTKN, GAS6, MSLN, SLC25A29, ST6GALNAC2, GLIS2, H2BC15, RNF152, WDR6, H2AC25, MMP23A, MED12, CTSF, LIMS2, RBBP8NL,
MRI1, RP11-262H14.5, ROR2, UPF1, MXRA8, ZNF316, PIGQ, ZNF512B, RTN4R, POR, NCOA2, ULK1, SLC27A1, ITPKB, QRSL1P1, COL1A2, PTPRF, TGIF2, ZIC4, WNT7A, H2AC6, LCN10, H4C6, IL4I1, GRIN2A,
AQP5, GAL3ST3, SIX5, GRB7, LRP1, CBX2, PCGF3, POU6F2, PDZD4, ZHX2, DENND11, LFNG, HDAC4, AC079112.1, CRIPAK, LGR6, LCN8, ADGRG2, CEP68, OBSCN, COL1A1, TMEM175, IDH2, CC2D1A, WDR91

Transcription factor: CXXC5 (CXXC finger protein 5)
